DNA recombinase assembly
Aspergillus nidulans FGSC A4, Gene Ontology annotations

The aggregation, arrangement and bonding together of strand exchange proteins (recombinases) into higher order oligomers on single-stranded DNA.

Identifier: GO:0000730
Synonyms: Rad51 nucleoprotein filament formation
Parent terms: is a protein-DNA complex assembly; is a DNA repair complex assembly; part of double-strand break repair via synthesis-dependent strand annealing
Child terms with annotated genes: meiotic DNA recombinase assembly (1)
Aspect: biological process
Evidence codes: IBA biological aspect of ancestor; IEA electronic annotation

Genes annotated directly (4):
- ANIA_01237 (recombinase RAD51): involved in, IBA; IEA
- ANIA_09092 (uncharacterized protein): involved in, IBA
- ANIA_10145 (putative DNA repair protein (Rad57)): involved in, IBA
- radC: involved in, IEA

Further genes annotated to more specific terms (1):
ANIA_06728
